neurodevelopmental disorder with microcephaly, epilepsy, and brain atrophy
Caenorhabditis elegans, Alliance of Genome Resources disease annotations

An autosomal recessive intellectual developmental disorder characterized by global developmental delay, severe intellectual disability with poor or absent speech and autistic stereotypic behaviors, microcephaly, early-onset generalized seizures, and hypotonia that has material basis in homozygous mutation in the TRAPPC6B gene on chromosome 14q21.

Identifier: DOID:0060934
Synonyms: NEDMEBA; TRAPPC6B-RELATED CONDITION; TRAPPC6B-RELATED NEURODEVELOPMENTAL DISORDER
Parent terms: is a autosomal recessive intellectual developmental disorder
Evidence codes: IEA electronic annotation

Associated genes (1):
- trpp-6 (Trafficking protein particle complex subunit 6B): implicated via orthology, IEA based on TRAPPC6B (Hsa), Trs33 (Dme)
